Set: MP_ABNORMAL_KLRG1PLUS_CD8_POSITIVE_ALPHA_BETA_T_CELL_NUMBER
Species: Mus musculus
Database: MSigDB 2026.2.Mm, Mammalian Phenotype Ontology
Description: anomaly in the number of CD8+ alpha beta T cells that express KLRG1, a marker of effector and memory T cells
Exact source: MP:0013153

Members (6):
- Arl4d (ADP-ribosylation factor-like 4D)
- Bach2 (BTB and CNC homology, basic leucine zipper transcription factor 2)
- Cog6 (component of oligomeric golgi complex 6)
- Cxcr2 (C-X-C motif chemokine receptor 2)
- Gmds (GDP-mannose 4, 6-dehydratase)
- Sik3 (SIK family kinase 3)
